Organism: Homo sapiens
Source: Harmonizome dataset GWASdb SNP-Phenotype Associations
Set type: phenotype
Association: gene-phenotype associations by manual GWAS curation
Measurement: genetic association by data aggregation from genome-wide association and other genetic association studies

Genes (365):
HLA-DRA, IL23R, STAT4, TSBP1, LPP, ATG16L1, NOTCH4, TNXB, BLTP1, OTUD3, ATXN2, ITGAM, HLA-DPA1, ERBB3, BAG6, TAP2, MCCD1, CARINH, HLA-F-AS1, EHMT2, CLEC16A, HLA-DMB, C2, NAA25, CD58,
NKX2-3, ETS1, CTSH, HLA-DQA2, HLA-DQB2, HLA-DRB4, IL13, EVI5, TAGAP, ZGPAT, CFB, TRAF1, TNFRSF1A, TNFSF14, AHI1, TNPO3, LACC1, BTNL2, PUS10, TNIP1, HLA-DQA1, TNFAIP3, GSDMB, CEP43, MST1,
MMEL1, BACH2, GLIS3, ANKRD55, CD86, SIRPG, IL2RA, HLA-DMA, CCR6, CD69, IFIH1, PRKD2, CYP24A1, METTL1, CDSN, PSORS1C1, POU5F1, CTLA4, CBLB, STAT3, SP140, PTPN2, TNFSF15, TCF19, SLC30A7,
KIF1B, BANK1, RNF5, BRD2, NCOA5, SPRED2, PPT2, CDKAL1, ZMIZ1, STAT2, LOC100506459, ITLN1, JAZF1, INAVA, ATXN2L, AGAP2, HORMAD2, SBNO2, DHX16, ICOSLG, AGER, TIMMDC1, MALT1, CD247, CD6,
IGF2, PHRF1, DKKL1, MAPK1, ZNF767P, SKAP2, ICOS, RNASEL, HLA-DPB1, PXK, PLEK, PVT1, ARHGAP31, CD40, CLECL1, CD226, SPATA2, MPV17L2, MERTK, C6orf15, ADAD1, SLC15A2, UBASH3A, BATF, CIMAP1B,
IL7R, CTNNA3, MLANA, ZFP90, LOC100506047, SLC44A4, IL17REL, MACIR, FAM107A, HLA-F, RPS6KB1, KCNMA1, ZBTB46, MANBA, SOX5, PRRC2A, HSPA1L, WHR1, MGAT5, EPS15L1, SKIC2, HCG22, HACE1, PRKRA, SPEF2,
LOC100294145, NELFE, SAE1, AK5, SUMF1, MSH5, MPHOSPH9, MYNN, SNHG28, TMEM39A, CLSTN2, SYK, GRB10, ARHGEF10, GPC5, PVR, ZNF433, KIF21B, VAV2, TRIM31, KANK1, MUCL3, LINC01551, ASAP1, PDZRN4,
CSMD1, LEKR1, NDFIP1, DNAJB11, RAPGEF5, RPL5, RREB1, RELN, FCRL3, NRXN1, MOG, C1GALT1, ALPK2, TRIM2, EGFL6, CHST12, PLCL2, NLRP11, CARMIL1, SLC24A3, TIAM1, TOGARAM2, TLL1, PCSK5, YWHAG,
MET, AXDND1, OPCML, TG, KPNB1, IL12A, LOC100506023, NCKAP5, GPR75-ASB3, SAMD12, VTI1A, POPDC3, POU2F3, FHIT, DDX39B, IMMP2L, HSDL1, ETV6, CDH18, PCDH7, DYSF, DIPK1A, ELMO1, ERBB4, PHACTR2,
HS6ST3, TRIM10, HDAC9, SDCBP2, NXN, TBC1D4, CLDN14, RNF213, PARD3B, TNKS, SMAD3, EFNA5, APBB1IP, MCTP2, CNDP2, GRM7, DGKQ, DPPA2, PKIA, HEMK1, RBMS3, CCHCR1, MAML3, GATC, CYFIP1,
NKAIN2, ALDH1A2, EVA1A, HSD17B2, CD300A, ZNF423, NSD1, CASK, COL27A1, SLIT3, NPHS2, DENND1A, ERG, TGFBR3, LRRC4C, PSORS1C2, ANKRD26P3, GRIK1, NRG1, GALNT17, CTNND2, STX8, E2F5, MAGEB10, TNP2,
RBFOX1, TRAPPC9, ST6GALNAC3, LOC388210, CACNA2D1, CPVL, MUC22, PTCHD1-AS, CPE, KSR2, ARHGEF12, CADM2, MUC21, SYN3, ZBTB20, CRACD, CPNE4, AACS, RIN2, BABAM2, ARHGEF3, TRIM26, ASB3, APOM, DNAAF4,
A2ML1, PLXNA2, CNTN6, ROBO2, OSBP2, NCF4, IL6, EPHA6, SFSWAP, LOC158435, RPS6KA1, ARHGAP17, PPP3CA, ZFP69, IL7, RAB3B, HNRNPLL, RRP1B, ALK, ARMC9, GFI1, AGBL1, KDM4C, TSPAN16, IRAK2,
GRIK4, GIMAP1-GIMAP5, DSCAML1, NOL10, TENM4, CENPM, AGPAT1, CHODL, RSPO2, NPAS3, C1QB, SUSD3, DOCK2, SORBS2, CADPS2, FBXO32, USP8, HPGDS, DNM3, LRRK1, UNC5B, PTGER3, CTNNA2, ICAM3, PDZD2,
CDH11, TTYH2, IL12RB2, HAPLN1, COL25A1, PAK5, TAFA1, MXD1, HDGFL3, DIAPH1, CYB5B, LOC440600, KLRB1, DSCAM, STK39

Gene list: abnormality of upper limb bone
Link: http://jjwanglab.org/gwasdb/gwasdb2/gwasdb2/go_trait/HP:0040070
